Gene set: Virus Diseases
Species: Homo sapiens
Database: Enrichr library PhenGenI Association 2021
Set type: genes mapped to variants associated with a trait
Resource: https://www.ncbi.nlm.nih.gov/gap/phegeni

Genes (77):
ACTR3B ACTBL2 LINC00343 PLEKHG1 LINC02694 LINC00299 CYCSP40 LINC01119 PGAM1P1 SLC37A4 SLC8A1 IQCJ LINC00944 BCL11B PTP4A2 GJA1P1 AKR1B1P6 SHISA9 ERCC4 STK32B PGAM1P12 FRA10AC1 RPL3P4 IGSF10 HNRNPA1P57
HMGB3P20 CDCA2 PIK3C2A SEPTIN9 ATP2A2 SPOCD1 EBF2 NRSN1 LINC01164 RPL7AP38 LGI1 LINC02915 RPL31P39 LOC101928766 DGKG RNA5SP431 PIGN DPP6 CAMK1D CIBAR1 PXK SSR1P1 MANEA TSTD3P MCFD2
DAOA HNRNPA1P58 LINC01152 KRT18P50 GRM8 LARP7P4 ALX4 OPRM1 CRYGS TECRL PJA2 THEMIS3P BLK GPR79P IFT81 CASC17 LARP1BP1 MAF TCERG1L PCM1 FAM167A TLL1 RNA5SP144 MIR1469 TIAM1
REEP2 CCNC
